Organism: Homo sapiens
Source: Gene Ontology annotations
Aspect: molecular function
Evidence codes: IBA biological aspect of ancestor; IDA direct assay; IEA electronic annotation; IMP mutant phenotype; ISS sequence or structural similarity

Genes annotated directly (10):
- KDM2A (lysine demethylase 2A): enables, IMP PMID:20417597; IMP PMID:21187428; IMP PMID:28262558; IBA
- KDM2B (lysine demethylase 2B): enables, IDA PMID:26237645; IBA; IEA
- KDM4A (lysine demethylase 4A): enables, IDA PMID:16024779; IDA PMID:21914792; IBA; IEA
- KDM4B (lysine demethylase 4B): enables, IDA PMID:21914792; IEA
- KDM4C (lysine demethylase 4C): enables, IDA PMID:21914792; IBA; IEA
- KDM7A (lysine demethylase 7A): enables, IDA PMID:20622853
- KDM8 (lysine demethylase 8 (putative)): enables, IDA PMID:20457893; IBA
- PHF8 (PHD finger protein 8): enables, IDA PMID:20208542; IDA PMID:20622853
- RIOX1 (ribosomal oxygenase 1): enables, ISS; IBA; IEA
- RIOX2 (ribosomal oxygenase 2): enables, IBA

GO term: histone H3K36 demethylase activity
Catalysis of the removal of a methyl group from a modified lysine residue at position 36 of the histone H3 protein. This is a dioxygenase reaction that is dependent on Fe(II) and 2-oxoglutarate.
Identifier: GO:0051864
Synonyms: [histone-H3]-lysine-36 demethylase activity; histone demethylase activity (H3-K36 specific); histone H3-K36 demethylase activity; histone H3-lysine-36 demethylase activity; histone H3-methyl-lysine-36 demethylase activity; histone-lysine (H3-K36) demethylase activity
Parent terms: is a 2-oxoglutarate-dependent dioxygenase activity; is a histone H3 demethylase activity
Child terms with annotated genes: histone H3K36me/H3K36me2 demethylase activity (3); histone H3K36me2/H3K36me3 demethylase activity (1)
